Curated Gene Ontology annotations of one organism
Evidence codes: EXP inferred from experiment; IDA direct assay; IMP mutant phenotype; ISS sequence or structural similarity

D-amino-acid oxidase activity (molecular function, GO:0003884)
- DAO1 (D-amino-acid oxidase): enables, IDA; enables, IDA PMID:8100225; enables, IDA PMID:23157298

glycine oxidase activity (molecular function, GO:0043799)
- DAO1: enables, EXP PMID:8100225; enables, EXP PMID:21053050; enables, EXP PMID:15058991

nitrogen utilization (biological process, GO:0019740)
- DAO1: involved in, ISS

peroxisomal matrix (cellular component, GO:0005782)
- DAO1: located in, ISS

peroxisome (cellular component, GO:0005777)
- DAO1: located in, ISS

Organism: Trigonopsis variabilis
